bronchiolitis obliterans
Rattus norvegicus, Alliance of Genome Resources disease annotations

A obstructive lung disease involving obstruction of the bronchioles due to inflammation and fibrosis which occurs as a complication of various lung conditions or physiological insults.

Identifier: DOID:2799
Synonyms: bronchiolitis exudativa; bronchiolitis fibrosa obliterans; Constrictive Bronchiolitides; Constrictive Bronchiolitis; Exudative Bronchiolitides; Exudative Bronchiolitis
Parent terms: is a bronchiolitis; is a interstitial lung disease
Child terms with annotated genes: Organizing Pneumonia (2)
Evidence codes: IEA electronic annotation; IEP expression pattern; IMP mutant phenotype

Associated genes (35):
- LOC100361261 (uncharacterized LOC100361261): marker via orthology, IEA based on GZMB (Hsa)
- Gzmc-ps2 (granzyme C, pseudogene 2): marker via orthology, IEA based on GZMB (Hsa)
- Cd86 (CD86 molecule): implicated, IMP PMID:11266944
- Ccl2 (C-C motif chemokine ligand 2): implicated, IMP PMID:14611812
- Mmp9 (matrix metallopeptidase 9): marker via orthology, IEA based on MMP9 (Hsa)
- Gzmb-ps2 (granzyme B, pseudogene 2): marker via orthology, IEA based on GZMB (Hsa)
- Scgb1a1 (secretoglobin family 1A member 1): marker via orthology, IEA based on SCGB1A1 (Hsa)
- Ccl22 (C-C motif chemokine ligand 22): marker via orthology, IEA based on CCL22 (Hsa)
- Gzmc-ps4 (granzyme C, pseudogene 4): marker via orthology, IEA based on GZMB (Hsa)
- Ccl7 (C-C motif chemokine ligand 7): marker, IEP PMID:22215510
- Gzmbl3 (Granzyme B-like 3): marker via orthology, IEA based on GZMB (Hsa)
- Gzmfl1 (Granzyme F like 1): marker via orthology, IEA based on GZMB (Hsa)
- Il4 (interleukin 4): marker, IEP PMID:18557728
- Cxcl11 (C-X-C motif chemokine ligand 11): marker via orthology, IEA based on CXCL11 (Hsa)
- Nos2 (nitric oxide synthase 2): marker via orthology, IEA based on NOS2 (Hsa)
- Sftpd (surfactant protein D): marker via orthology, IEA based on SFTPD (Hsa)
- LOC102553861 (granzyme-like protein 1-like): marker via orthology, IEA based on GZMB (Hsa)
- Gzmn (granzyme N): marker via orthology, IEA based on GZMB (Hsa)
- Nos3 (nitric oxide synthase 3): marker, IEP PMID:15136885
- Cxcl10 (C-X-C motif chemokine ligand 10): marker via orthology, IEA based on CXCL10 (Hsa)
- Ace (angiotensin I converting enzyme): implicated, IMP PMID:17097496
- Mbl2 (mannose binding lectin 2): implicated via orthology, IEA based on MBL2 (Hsa)
- Ccl17 (C-C motif chemokine ligand 17): marker via orthology, IEA based on CCL17 (Hsa)
- Gzmb (granzyme B): marker via orthology, IEA based on GZMB (Hsa)
- Nod2 (nucleotide-binding oligomerization domain containing 2): implicated via orthology, IEA based on NOD2 (Hsa)
- Tlr9 (toll-like receptor 9): implicated via orthology, IEA based on TLR9 (Hsa)
- Csf2 (colony stimulating factor 2): marker, IEP PMID:18557728
- Il1rn (interleukin 1 receptor antagonist): marker via orthology, IEA based on IL1RN (Hsa)
- Il13 (interleukin 13): marker via orthology, IEA based on IL13 (Hsa)
- Cxcl9 (C-X-C motif chemokine ligand 9): marker via orthology, IEA based on CXCL9 (Hsa)
- Gzmc (granzyme C): marker via orthology, IEA based on GZMB (Hsa)
- Foxp3 (forkhead box P3): marker, IEP PMID:19840961
- Ccl5 (C-C motif chemokine ligand 5): implicated, IMP PMID:14611812 | marker, IEP PMID:19840961
- Edn1 (endothelin 1): implicated via orthology, IEA based on EDN1 (Hsa)
- Muc1 (mucin 1, cell surface associated): marker via orthology, IEA based on MUC1 (Hsa)

Further genes annotated to more specific terms (2):
Tnfrsf1a, Tnfrsf1b
